Set: AGO1
Species: Homo sapiens
Database: Harmonizome dataset Hub Proteins Protein-Protein Interactions
Description: argonaute RISC catalytic component 1. This gene encodes a member of the Argonaute family of proteins which play a role in RNA interference. The encoded protein is highly basic, and contains a PAZ domain and a PIWI domain. It may interact with dicer1 and play a role in short-interfering-RNA-mediated gene silencing. This gene is located on chromosome 1 in a cluster of closely related family members including argonaute 3, and argonaute 4. [provided by RefSeq, Jul 2008] (NCBI Entrez Gene Database, 26523)
Link: http://www.ncbi.nlm.nih.gov/gene/26523
Set type: hub protein
Association: protein-hub protein associations from aggregated protein-protein interaction data
Measurement: association by data aggregation

Genes (170):
AGO1, AGO2, ATAD3B, ATP1A1, ATP5F1C, COPA, CRK, DCP1A, DCP2, DDB1, DDOST, DDX18, DDX39A, DDX47, DDX5, DDX50, DHX15, DHX30, DHX36, DHX9, DICER1, DIMT1, DLX4, DNAJA2, EBNA1BP2,
EEF1A1, EIF2B4, EIF4A3, ELAVL1, EPRS1, FBXL13, FLG2, FMR1, FXR2, GABARAPL1, GABARAPL2, GEMIN4, GNL3, GTF3C1, GTF3C4, HNRNPA1, HNRNPC, HNRNPF, HNRNPH2, HNRNPL, HNRNPU, HNRNPUL1, HSP90AB1, HSPD1, IGF2BP1,
IGF2BP3, ILF2, ILF3, IMMT, IPO9, KRR1, LAS1L, LRRC59, LYAR, MAP1LC3A, MATR3, MCF2L, MOV10, MRPS15, MRPS16, MRPS2, MRPS22, MRPS23, MRPS27, MRPS5, MYBBP1A, NAT10, NOP56, NPM1, NUCLEOLIN,
PABPC1, PABPC3, PAK1IP1, PCBP2, PDCD1, PELP1, PHB1, PHB2, PHF5A, POLR1A, POLR1C, POLR2A, PRMT5, PRNP, PTCD3, RPL10, RPL11, RPL12, RPL13, RPL13A, RPL14, RPL15, RPL17, RPL18, RPL18A,
RPL19, RPL21, RPL23, RPL23A, RPL24, RPL26, RPL27A, RPL28, RPL29, RPL31, RPL35, RPL35A, RPL37A, RPL38, RPL4, RPL6, RPL7, RPL7A, RPL8, RPLP0, RPS13, RPS15A, RPS18, RPS2, RPS23,
RPS26, RPS27A, RPS27L, RPS3, RPS3A, RPS4X, RPS5, RPS6, RPS7, RPS8, RPS9, RSL1D1, RUVBL2, SART3, SF3B1, SF3B2, SF3B3, SF3B6, SIRT1, SLC25A13, SLC25A3, SLC25A5, SLC25A6, SNRNP200, SRSF10,
SSR1, SYNCRIP, SYNE1, TARBP2, TBL2, TCP1, TEX10, TMEM33, TNRC6B, TP53, TP63, TP73, TRIM32, UPF1, WDR18, WDR77, XRCC6, YBX1, ZBP1, ZNF326
